# Hmx2 (H6 homeobox 2)

Organism: Mus musculus
Source: DoRothEA, low-confidence levels D and E
Confidence scale: A (highest, curated) to E (lowest, predicted from motifs or co-expression)

Confidence E, positive mode of regulation (438):
Gpcpd1, Prr30, Cer1, Coq8b, Cramp1, Opn1mw, Inpp4b, Spink10, Ermardl2, Kif26a, Or7e174, Fpr-rs4, Ankrd44, Zswim2, Pds5a, St6gal2, Nedd4l, Klhl2, Ushbp1, Fabp2, Srsf3, Ddx52, Pramel12, Best3, Psmg1,
Greb1l, Tle4, Col27a1, Dpagt1, Mylk4, Psme4, Cabcoco1, Unc5d, Letmd1, Usp30, S100pbp, Gpm6a, Entrep2, Ercc5, Kcnn1, Masp1, Tcf23, Dhrs7, Nufip2, Pramel5, Ppp4r3b, Rab39b, Or1q1, Scn2a, Srprb,
Zfp644, Kbtbd7, BC061212, Pramel52-ps, Acsm1, Marf1, Zmym2, Tmc1, Snca, Cdh18, Ell2, Atp11b, Dennd5b, Dkk2, Zfp592, Anks6, Abcg8, Gapvd1, Frem1, Cnr1, Amph, Dmd, Il11ra2, Pramel7, Tll1,
Taok1, Xcl1, Immt, Hp, Tlr8, Thoc2, Actr8, Zc3h12c, Nrcam, Fam53c, Wdfy3, Cd320, Ccdc146, Tep1, Tinag, Mfsd12, Sdad1, Cyria, Cdkl1, Piwil4, A2m, Pcdh11x, Elf3, Tln2, A830018L16Rik,
Clec2m, Spinkl, Prpsap2, Nav3, Bnipl, Lmbrd2, Klhl23, Neb, Zfp354a, Ank3, Diaph3, Scn5a, Tomm34, Tesk2, Fcer1a, Pramel16, Kif20b, Or11g1, Tnip3, Crb3, Sycp1, Eif3b, Ccdc150, Szrd1, Serpinb9e,
Kdr, Oog3, Tmem14a, Fcgr4, Oog2, Tbc1d1, C87499, Nphp4, Or6c68, Exosc9, Iscu, Fer, Lmo2, Krt84, Samd14, Ankrd46, Trdmt1, Ckap2, Nfat5, Slc30a5, C87977, Macc1, Ppm1j, Cwh43, Dcx,
Baat, Fbxl13, Mgll, Ripply2, C87414, Tmco4, Enpp2, Aldoart2, Ttc14, Kmt2a, Tmem107, Chd6, Ids, Stum, Cep350, Smad7, D130043K22Rik, Lnx1, Ubtf, Plcz1, Hsd11b1, Fam53b, Il23r, Pced1b, Gbe1,
Tshz1, Trim75, Serpinb9h, Tex30, Alk, Pramel13, Zc3h12d, Fam135a, Prr9, Tnks, Klri1, Atp13a3, Tmem132b, Adamts20, Cpq, Tceal8, Nfkbie, Adipoq, Tlk2, Rapgef2, Cd302, Tnrc6b, Sorbs2, Lrrcc1, Mia2,
Arl8b, Mthfsd, Kdelr2, Tusc3, Gpr156, Stip1, Or7e176, Lhx9, Anxa10, Tanc1, Msantd3, Cfap69, Erg, Sntg1, Krtap5-2, Cdr2l, Sri, Serpinb9d, Mtif3, Pdia3, Fut4, Cdc25b, Csf1r, Clasp1, Cds2,
Far2, Gpatch2, Or10h28, Rbm33, Nek9, Tnfsf15, Ipcef1, Pramel6, Bcdin3d, Mcmdc2, Lsm4, Zfp558, Shkbp1, Trp63, Rnf17, Pramel39-ps, Pcyt1b, Krtap1-5, Ubap2, Tnfrsf19, Timd4, Sephs1, Galnt15, Rgs3, Rims2,
Elmo2, Defb29, Abcc4, Adh1, Naaladl2, Zhx3, Shoc2, Tex14, Trim10, 4930579F01Rik, C130073F10Rik, Etf1, Fpr-rs6, Triqk, Hdac8, Ppp6r2, Soat1, Pramel15, Tenm2, Klrh1, Atp9b, Spink11, Fgf7, Fkbp1b, Zfp37,
Slc25a37, Hnrnpu, Proser1, Prkch, Lpar1, Or7e173, Ttc17, Rabgap1l, Serpinb9, Mark3, Pramel17, Serpinb9b, Or7e175, Prr32, Ugt1a1, Sp5, Wdr11, Or10c1, Magee1, Brd9, Ivns1abp, Ptch1, Ncoa7, Slc6a2, Serpinb9f,
Ankrd13c, Nbas, Caap1, Fpr-rs7, Bdh1, Cnot3, Scara5, Nt5c1b, Dnah5, Add1, Pcdh17, Hmcn1, Cops5, BC080695, Sart3, Eif2ak4, Samd11, Prss58, Serpini2, Decr1, Marcks, Comp, Tek, Rabggtb, Stx2,
Pramel55, Nuak2, Lsm12, Fpr-rs3, Pramel48, Fam193b, Gon4l, Ifnar1, Rbak, Ift57, Trim50, Adamts9, Il11ra1, Or6c3, Fbxo7, Pramel14, Rmnd1, Tmem92, Pmvk, Heatr6, Cacna1c, Cnga1, Nhlrc2, Tmtc1, Erbb3,
Mei1, Tmem62, Vamp4, Ppfibp2, Cfap299, Anapc5, Pramel11, Aldoart1, Kbtbd6, Paqr8, Ankib1, Serpinb9g, Glb1l3, Lypd8, Ptgfr, Lpar3, Oog1, Mgam, Scfd1, Saa4, Serinc5, Uty, Ctps2, Ube2e1, Slc30a4,
Rnf122, Kctd1, Syne2, Nhlrc3, Nabp1, Psmf1, Dph1, Cps1, Rabif, Cybb, Csn3, Mrpl27, Or7e177, Scgn, Ascl3, Xpnpep3, Dnajb7, Rtn4, Mfsd11, Ermard, Oog4, Csnk1g3, Pramel1, Kdm5a, Cntrl,
Slc25a19, Ranbp3l, Gigyf2, Spata7, Myo18a, Wdr13, Macf1, Serpinb9c, Spata20, Klre1, Cdkal1, Abi2, Angpt1, U2af1, Grip1, Msra, Stk39, Aldoa, Dnah11, Rassf3, Bivm, Zbtb9, Cspp1, Pramel4, Ankzf1,
Esr1, Gabra1, Sez6l2, Sash1, Kcna3, Fcrl6, Stt3a, Hdac9, Cylc1, Gpr18, Klri2, Daglb, Pak3
